Keratin-associated protein, PMG type
Homo sapiens, Harmonizome dataset InterPro Predicted Protein Domain Annotations

Link: https://www.ebi.ac.uk/interpro/entry/IPR007951
Set type: protein domain
Association: protein-protein domain associations by sequence similarity to domain signatures
Measurement: association by computational motif search

Genes (13):
- KRTAP25-1 (keratin associated protein 25-1)
- KRTAP10-8 (keratin associated protein 10-8)
- KRTAP13-2 (keratin associated protein 13-2)
- KRTAP13-3 (keratin associated protein 13-3)
- KRTAP13-4 (keratin associated protein 13-4)
- KRTAP15-1 (keratin associated protein 15-1)
- KRTAP26-1 (keratin associated protein 26-1)
- KRTAP12-2 (keratin associated protein 12-2)
- KRTAP13-1 (keratin associated protein 13-1)
- KRTAP11-1 (keratin associated protein 11-1)
- KRTAP23-1 (keratin associated protein 23-1)
- KRTAP24-1 (keratin associated protein 24-1)
- KRTAP27-1 (keratin associated protein 27-1)
